CP in rostral hippocampus
Homo sapiens, Harmonizome dataset Allen Brain Atlas Prenatal Human Brain Tissue Gene Expression Profiles

Set type: tissue
Association: gene-tissue associations by differential expression of gene across tissues
Measurement: gene expression by microarray

High expression (1507):
TSPYL5, FOSL2, CAV1, LIN7A, KCNIP2, XK, AHR, DPY19L1P1, CAV3, MSH4, PRKCA, NAA11, ADAMTS2, LINC02877, KCNT2, HSF4, KIT, KCNG1, EML6, ODF4, C1GALT1, ZNF215, TMOD2, IGFBP3, STARD4,
GGN, NIT2, RFLNB, DYNLL1, SLC22A3, SH2D2A, OSBP2, HTR4, PRICKLE4, TIPE3, ARL6, WFS1, OIP5-AS1, TPTE2P1, FAM47C, TYW1, DGKG, POSTN, ELK3, FAM81A, CCDC32, MMEL1, COX4I2, EPN3, RTP3,
TKTL2, IZUMO4, PTPRA, ZDHHC23, ZNRF2, SLIT3, OR3A1, AADAT, NPTXR, FAM151B, PRMT9, LGR5, ZNF641, NDUFB1, PRR15, STXBP3, TDRD9, OR52R1, MORF4L2, OR5AP2, PGBD5, TMEM115, RPP38, USP41P, ZBTB16,
CCN5, OPA3, MEAK7, CBX6, SLFN14, CASK, PCDH8, SPATA16, OR1D2, CMYA5, AQP8, SUB1, ZFP64, TMCC2, CPD, MGAT4C, L3MBTL1, CAV2, LINC00205, C1QTNF2, OPN4, ALOX12B, OIT3, BTBD19, NRP1,
ELOVL3, SEC61B, LOC100132319, PACC1, NTNG2, PSPN, ZNF354A, LCE3D, TINAGL1, ZNF677, NRIP3, TARBP2, PCOLCE2, VSTM4, COL6A6, IDH3G, TMEM182, ALKAL1, C16orf90, ARL17B, ZNF837, DNAJC5B, SNCA, HPCA, FAHD1,
LATS2, RAP1B, CETN4P, PCDH20, TMEM215, ANKRD30BP2, NPBWR1, CDC42EP2, CASS4, MAPRE2, ZFPM2, FLJ34521, DISC1, ZNF471, BCL2L15, THEMIS, KLRF1, KLHL2, A2ML1, ETV1, FCF1, PIK3CD, WSCD2, ISM2, CFAP95,
SLC66A1, DLL4, MAP7, WASHC3, COL22A1, KIAA0319, AVL9, KIAA0408, FAM163A, CPE, ZNF135, NFE2L3P2, RBP3, ASTL, NETO1, COX6C, SH3RF3, EML5, IQCJ, ZDHHC12, SULT4A1, DYNLT1, SALL4, MSANTD2, HEATR4,
RNF112, LINC00588, RSPH9, MANSC4, NOTUM, BPNT2, DISP2, JAK2, AFMID, PLA2G12B, DNAL4, ADORA2A-AS1, STXBP5L, MAGEH1, POP1, ZNF75D, OR8H1, TBC1D12, PVRIG, MATCAP1, SLC22A4, CYP2U1, ANKRD34B, NEU3, RPL27,
HNRNPUL2, MED7, SACK1E, SLIT2, PP12613, GRIK4, GALNT3, ATP6V0E2-AS1, LOC100131289, PLAAT5, MANEAL, NPY1R, PFKFB2, XKR4, DEFB115, CYB5D1, CAPN7, MYCL, ATP2C1, DUSP5, TMEM198, STX18, KLF2, DOCK4, ZNF18,
KLHL35, KIF5A, PPP1R27, ITPKA, DNAJC6, LOC284912, ERICH3, SH3RF3-AS1, VWDE, PAGE4, KDM6A, RNF19B, RTN4, NCKAP5, GCNT1, GPD1, TACR2, KCNH3, MIEF2, ZFAT, ACER1, SYT4, PDS5A, B3GALNT1, OR5H1,
KRTAP9-8, TAFA2, GNG2, HYKK, PRM2, UNC5A, MARCHF1, SIPA1L1, SERHL, OSTM1, CABP5, KLHL5, PDE1A, PLPP4, CAPN14, NR3C2, RAB1B, SLC26A6, FAT2, WNT9B, ROBO3, IL11, SNX15, UPP1, LONRF1,
CEP78, SNCB, AK5, UAP1, ST6GALNAC6, DCAF4, UBE2E3, SLC46A3, PGPEP1L, OOEP, LINC00907, LAMTOR1, POLR3K, CEBPA, FDXACB1, SIRT5, CEMP1, RSPO3, SMIM43, S100A10, TAS2R50, ANKRD65, CASR, SEMA4D, SLC25A45,
DMXL2, OR10H5, LOC100128843, EXTL1, SPATA2, KHDC1L, DGCR5, AMPD2, NSG2, SILC1, DYNLT2B, SLC51B, PCDHA13, FMN2, PRRT1, ACP7, STRC, COMMD6, ATG4A, TAF1, H19, FGF13, ADGRG3, PRUNE2, TOX2,
SH3BGR, HSD11B1, SCD, EDIL3, LOC643923, CCP110, SEMG2, ENTREP2, PLEKHG6, SGK1, CHODL, PLP1, PTHLH, ARSF, NBPF1, LTBP4, ZMYND11, BLVRA, CHST8, FLJ22184, LINC00313, MICAL2, LOC100130071, PCDHA8, NRBP2,
TSPAN19, RIPK3, BORCS6, PEX11B, RASD1, DDN, PNPLA1, JPX, OR1D4, TXNDC17, FCRL3, HOXD8, ERRFI1, SNAP25, GDA, GPR35, CNKSR1, AKIP1, LINC01114, CES1, VN1R64P, LINC00260, ZNF611, FAM219B, TAAR2,
USP18, STAP1, ZFP41, CDH9, TTC5, SLC8A1, LINC03042, PPM1M, FGFR2, EFL1, SP7, FRMPD3, PARVA, ADAMTS3, RMDN2, SYN1, MATN1, CD163L1, LINC00632, RGS9BP, BMP3, MRPL52, COQ7, LMX1A, UGT3A1,
PCDHGB1, SLC48A1, NEXMIF, IRF2BPL, NR4A3, LINC00472, RBM46, CACNG4, FREM2, CADPS2, COL24A1, KPNA1, KIAA1549L, ADAMTS8, PWWP3B, GRK1, TCHH, MIPOL1, TRADD, DOK7, MFSD2A, FAM106A, TRPV3, ZNF57, ACVR1C,
BAALC-AS2, PPP6R2, ARMC5, RBSN, HSD17B7P2, DHDDS, FA2H, SLC25A12, IGF2R, ITGA10, GRIA2, NR2F2-AS1, ABCC10, SEC22C, HCN1, SFXN1, CR1, PPP2R3A, C2CD4D, NUDT11, TRIM64EP, SLCO6A1, CHL1, SCRN3, SHISA9,
ADAT3, PCNX2, SLC25A47, KLF14, TAF1L, MGC34800, TRPC4, C1orf185, VPS41, GABRA2, A1BG, ACTR3, NPAP1, DCN, KLK3, POLE4, MINDY3, DEFB104A, NUDT17, FLT3, WNK3, CUBN, EXOC3L1, LRRC20, SHISA6,
KIF18B, RSPH10B, SEMA4G, TNFRSF10A, FAM90A1, LINC00319, ZNF396, CDIPTOSP, GDF9, WRNIP1, ZP2, ASB4, OR56B1, CYP2J2, WDR13, NEK10, LOC100131315, AMN1, OXSM, NDUFS5, UNC13D, FAM209A, ATAD3C, MYBPC3, COL11A2,
DIO3, LOC729603, ST3GAL6, MYEOV, GK2, LY6G6F, D2HGDH, TPTE2P3, ACTR3C, CLUH, KRTAP12-3, FBP2, NELL1, RELCH, PEG10, MIR205HG, SYBU, TMSB10, NBEAL1, ZNF699, LOC100132261, PFN3, SSU72L6, SYPL2, C11orf58,
WDR77, BAHD1, TIGAR, PTPRG, TDRD3, SLC25A16, YDJC, DKFZP586I1420, TSLIG3A, STRN4, ZNF415, KCNA3, TRIM48, LOC100129484, NCOA7, ANKRD30B, ZSWIM3, LGMN, FAM217A, SH3YL1, LRCH4, COL25A1, G6PD, SETD3, CCBE1,
KRT28, CSDC2, ACO1, AOPEP, PLS1, POLR2F, KLHL27, RBM45, SMKR1, PPM1E, MRPL41, POFUT4, SPRR2G, PANK1, ZDBF2, APBA2, FCRLB, SS18L1, ADCY5, GCK, RLIG1, ZNF814, ZFP1, VTN, ABITRAM,
HSF2BP, PNPLA5, TASOR, SOWAHA, TMEM126B, KRTAP22-1, GHSR, PODXL, ZNF444, CHST11, CPEB4, C2orf69, ZNF329, EXO5, SORT1, FZD7, ICMT-DT, NIPA1, DMRT1, CHP1, MKRN1, ANAPC13, NFE2L3, PRDM6, ZNF829,
TSPAN16, AQP10, C4BPA, NAPB, USP25, LMAN1L, OR51S1, RNF146, FAM216B, SYN2, PINLYP, DDX43, SARNP, PHYHIP, IRF4, ZMYM2, APLF, UCK1, ZBTB8B, MTSS1, PTX3, DRC7, GPR37L1, ASB10, WNT10B,
CRYGD, SPRR2C, TRPC7, VPS37C, LHX3, PPP1R36, KLK14, USP16, GALNT11, POLR1D, FRK, BTN2A1, STK32C, KCNB2, NOL10, ZNF425, ZSCAN18, LOC388955, MAST2, OPN1SW, STAMBPL1, LIAT1, EPB41L3, DHX34, TOMM40L,
MECP2, GPR139, MEF2D, TMEM161B, KLHL40, LENG9, GUSBP5, CEP164, HES2, PPP1R14C, ADARB2-AS1, CORO2A, DNAL1, KCTD6, CMBL, BCL2L1, LINC00608, SCG3, OR4X2, ABCD2, DYNC1LI1, DOLPP1, AK4, UCN3, DSTN,
KATNB1, TAPBPL, COASY, CXCR1, STMN2, ARHGAP22, UQCRQ, SEC61A2, LOC440570, GABRA4, CYP1B1-AS1, CNNM4, DUOXA1, CFAP97D1, CFAP263, PDS5B, GABRB1, DXO, TUBA1C, MSTO1, TTC27, PCDHB10, CCDC154, TRAPPC10, KLHL26,
SPICE1, AMZ2P1, TRIM51G, KLHL42, PTP4A2, MAP3K21, SMG1P5, GPR25, HLA-DRB3, SVOPL, LVRN, MED21, STUM, CES3, KIAA0825, ODAPH, DGKB, HAND1, PIKFYVE, EHBP1L1, OR8J3, CABP4, GBA1, SLITRK3, RNF11,
ERG28, DHX37, MORN3, HPD, KALRN, CES4A, DDX11L2, CHRD, LOC645195, NREP, ANKRD30BL, GRM1, SLC7A4, LRRN2, BAGE3, RABGGTA, RFPL1S, HOXA6, SNHG28, LOC729222, TUSC1, RB1CC1, ZNF441, DYDC1, C14orf132,
SLC35A1, TCEAL1, PSMA6, HDHD5, GBP5, PNPLA7, DYRK2, ATP6V1E2, NRP2, HYCC1, HOMER1, CTAGE11P, PPFIBP2, MYADM, RBP4, RPL3L, C6orf15, DPY30, LY6D, NR2F1-AS1, NR2C2, YIPF5, RHOB, MAT1A, PLEKHG5,
SH3GL3, PRKCG, RWDD4, ACSM2B, LRRC15, YIF1B, SIMC1, NDUFA5, ENTPD7, GREM2, ANKRD33, MEIG1, ATP5PF, FGF5, LRRC26, SIGLEC12, SLC2A6, VWCE, SOCS2, TM4SF4, NDFIP2, NPTX1, SCARA5, MDS2, FAM131A,
CYB5R2, DCAF11, FAM171A2, LAIR2, GPR173, TMEM106B, SLC25A17, SPINK5, HCN4, ZBBX, ZBTB20, SDK1, GOLGA7B, RAP1GAP2, HMG20A, SLC17A9, LOC400553, INO80B, ZNF488, OVOL3, LOC646513, ATP5MK, CEP15, MSH3, CHAT,
MAP2K4, ZNF324, CUL4A, DUSP9, THBS4, DHX58, REG3A, SPSB2, L1CAM, DUSP3, LSM10, GPRC5D, RBAK, C1QL3, CHML, SPOCD1, MMS19, CACNA1S, CADM1, NUDT2, IP6K3, TEN1, ANKRD34A, ZNF235, REEP6,
SH3BP5L, PMS2P4, WTAP, SLC6A15, RCBTB2, LOC728743, MROH7, EFNA3, FAM174B, INSYN2A, DNAH3, KCNAB1, OR4D2, TAS2R60, KCNN2, PLEKHG7, PPDPFL, TRAPPC6B, OR52L1, SEC24A, OPRK1, GRB2, PCF11, LINC00473, PKLR,
PLEKHA6, AHNAK2, LAGE3P1, MT4, CPB1, DNAJB3P, EPN1, CCDC158, OCLN, ATG5, SPRR3, CPEB1, ANKEF1, PDE7B, SPI1, PRB1, HEATR5B, SLC36A4, FOXO1, BHLHE22, RRN3P1, ANKRD45, RAB4B, CCDC39, MEIOC,
NORAD, KLF3-AS1, LOC100049716, PTGER4, TMEM191B, BEX3, LARGE2, RAPGEF1, ZCWPW1, ZNF527, LRRC3C, APOA4, CAMK1D, OR7E91P, LOC401131, TMEM181, GPSM1, TNFSF12, USP32P2, GEMIN8P4, CLCNKA, LOC100129917, CRNN, AMHR2, KLF1,
LORICRIN, PRR23B, SMG1P2, CSN1S1, PRKCE, NPHS1, DELEC1, LOC644450, ZNF197, FDCSP, EIF2B3, VWC2, OLFM4, GTF2F2, OR1J4, YWHAG, MFSD1, IAH1, HMGCS1, ACTL7A, RHOXF2, INTS13, MBLAC1, SLC22A14, B3GNT6,
PPP1R11, ISX, TBC1D3P5, MINK1, CROCCP3, TRIM14, RBM11, EID3, SSC4D, LOC202181, FOXB2, TAS2R46, ZFYVE28, ST6GALNAC4, TAS2R40, SLC22A20P, INTS2, MRGPRD, SLC6A11, HSF2, EGR4, MTMR7, BMAL2, TMEM74, SSTR5,
MCF2, BTNL9, ICA1, TNFSF15, PIAS2, CD24, SSMEM1, GJA5, TPRN, GCC2, MAJIN, POU2F3, BTN3A1, LOC389199, PRDM10, RBPJL, SPTBN4, PALM3, C16orf95, COPS7B, SNAPC2, HLA-DMB, FOXJ3, FOXE3, MRPL24,
AMPH, ST20-AS1, LBX2-AS1, PLXNB3, PRO2012, NANOS1, ABCA17P, STX17-AS1, FBXO33, MYO15A, ZBTB11, COMP, PDGFA, CATSPERQ, PITX3, PCDHGC3, MATR3, CFAP97, RRS1, GUSB, LMO7DN, S1PR3, RIIAD1, ZNF616, MBD1,
FAT4, DRD1, DUSP21, PRM3, GABRG2, CPTP, MAD2L2, LYPD2, CYP1B1, MRPS11, FAM209B, SH3BP2, PRELID1P1, LEKR1, CXCR3, FOXC2, ASNSD1, ZZZ3, RXRG, USP30-AS1, CCL28, OR2AG2, XCR1, PCDHB7, PPIAL4A,
RASD2, PCSK5, TIMM44, LOC729973, GRIA1, PRLR, RAB39B, PPP1R15A, BCL7B, AADACL4, LOC729722, CCN2, POLR2K, PPP1R12A, TRIM51EP, THNSL1, OSCP1, SIX6, PJVK, CRYM, CPNE2, TRNAU1AP, SACK1F, OR52H1, ZNF35,
SLAMF9, VCL, ZNF582, PTGFR, RBX1, GRAP2, RHEX, KCNG2, RETREG1, P2RX2, OR7D2, DPH2, P2RY8, SLITRK2, NME5, RAB40AL, SMARCA1, TGM3, PTPDC1, PKP2, ZNF142, C1orf198, RBMY1A3P, VXN, FERD3L,
COL7A1, ETFRF1, EEF1AKMT1, R3HDML, IDH1, CLCC1, AMMECR1L, CTXN1, GABRG1, EFNB3, VPS37A, RINT1, TEX44, TMEM95, CD300E, UGT2A1, ATP5F1C, GRIA3, TPRX1, ATP5MJ, NIN, SCN4B, CELA3A, BASP1-AS1, DUSP26,
PRRG1, WDR31, NIPSNAP3A, HSPA9, STK32A, UFM1, C8orf48, TRPM5, ACOT4, CNTFR-AS1, MZF1, MST1L, CHMP5, GABRA6, ZFPM1, RPS16, CEACAM16, ARFGEF3, PRORSD1P, CARNMT1, TAS2R43, KLHL9, LYLDT1, MPC2, MAPDA,
ZC3H11D, LOC730098, WDR25, ADCY6, KRTAP5-2, DPP6, TBCA, JAML, KCNE2, RXYLT1, ACAT2, SH2D4B, ACSL5, ZNF385B, CILP, BNC1, OR1S2, TCEAL4, KRTAP23-1, CALM2, ZNF608, LRRIQ1, ATP4A, RHOH, NBEAL2,
CEP85L, GPR83, GNA13, TAGLN3, TBPL1, RPSA, OR1F2P, FZD1, ZC2HC1B, GATAD2A, DCSTAMP, NEGR1, POLR1HASP, OR8A1, LCTL, PNMA6A, KSR1, KIF25, CYP2B7P, ZBTB37, CAMK1G, CCR7, ZNF433, ADRB3, RIOX1,
ATP13A5, PITPNB, FILIP1, TUBB2B, NTRK3, TRNT1, ZNF786, DPYS, MYL11, CCDC144NL, SEBOX, TENM2, KCNJ15, LINC01249, TAF1C, SEC31B, TRPV6, CCND3, APP, SIAH3, ARB2A, SYS1, ZNF765, PCYT2, STRN3,
MRPL27, COX7C, CIDEB, VAMP4, ZRANB2, DCST2, RBMXL1, TMEM150B, F8, ZNF613, ZNF221, MCU, PARD6A, ADAMTS10, DACH2, LAMP3, XPNPEP1, PPP1R12B, OR5D14, ZNF200, LRRK2, HMX1, REG3G, AKAP14, DUSP2,
SMIM14, ALS2CL, MYBBP1A, ACAT1, POFUT1, C1orf50, TCP11, UBA6, CSNK1A1, ADAM20, PRDM15, OR2C1, FRMD3, BBS12, LOC440173, IGHG2, CYP26C1, C2CD2L, GRIN2A, BTBD6, MIA2, MRPL36, ERCC8, SGMS1, RBAKDN,
RHOV, STK16, NEO1, ZNHIT6, SLF1, NOCT, PGBD3, DYDC2, FAR2, MST1, DTX2P1-UPK3BP1-PMS2P11, MRPL42P5, SLCO2A1, MRPL15, PAX1, ADA2, PROSER3, DRC9, SPRR1A, GRK3, LNX2, PLPPR4, SNX25, TMIE, JAZF1,
PIGK, ASCC3, CALN1, LOC644189, ARMCX5, FAAH, DDX3Y, NAAA, COX16, NEIL1, TRGV5, BDH1, ZDHHC20, LOC727799, ANXA7, HERC2P2, NTS, NRDE2, ZXDB, MEG3, PPP1R26, LHX6, ADSS2, OTUD5, FAM219A,
LINC00052, CD8A, LY6E, HIP1, EIF4E1B, ACTR2, FAM149A, DNALI1, DENND10, KRTAP25-1, ADGRB2, PUS7L, PTRH1, TSTD1, FOXB1, KLHL15, ADGRB3, IRF8, ACOT2, DNAH5, TRIM64B, CYP2D6, NWD2, MYO5B, TRIM40,
TRMT9B, NAG18, HLA-DRB1, EIF3B, VENTXP1, CALM3, NEUROD1, DHCR24, ALG12, HERC4, STAG3L4, SH3BP1, UQCR11, WBP11P1, RAB33A, PTCD1, EXOC1, CACNG7, C2orf15, TUBA1A, RPL13P5, ACSS2, PLEKHN1, OR8G2P, KATNAL1,
ABCG8, MSRA, CACNA1B, CSMD1, MYCBPAP, CFAP65, OR52W1, SERF1B, TBK1, ABHD2, SLA2, PRSS53, SLC20A2, SRSF8, GUCA1A, GBA1LP, OR52A1, MYO5BP2, LOC254028, OCA2, TSPAN32, RALGAPA1, ASCL2, FOXD4, TMEM170B,
EYS, FLRT3, DYNC1I2, CHRM4, ERICH5, SLC22A5, TMEM278, FLJ38379, CGB2, OR2F1, ATP2B4, JAKMIP1, PEX16, JAKMIP3, ARHGDIA, KCNK13, ATP2A1, KLF4, EIF2S2, GSG1, TFR2, LOC283683, SLC25A22, SMIM1, LOC220077,
SOS1, PALS2, PDK1, PER1, CLIP1, HOXD13, YWHAEP5, PCDHB1, ACTRT1, OR8U1, RASGEF1A, KRT6C, SERP2, LOC644794, MC3R, F12, HOXC12, GPR150, MAOA, DEFB126, ZNF214, HLA-DRB5, LMX1B, THRA, STEAP2,
ACVR2A, TUBAL3, KLHL36, CEND1, AVEN, SSTR2, TRIM51, NPR2, SS18L2, PCED1B, OR11H6, SCAND3, SLC5A10, C12orf71, MYO19, TNFSF13, RARS2, CCR10, OR5K1, KCNA6, GOLGA6L1, PDCD10, TRAPPC3L, C22orf46P, C1orf74,
BTN2A3P, SMARCA2, UBP1, MRPL39, TRIM62, UFSP1, KIFAP3, HCRT, FYRD1, ZNF497, ERMARD, AP2S1, TEKT2, DALRD3, KPNA5, PPP2R2B, NFKBID, GPR119, CDH5, ARHGAP10, CHRM1, TGM7, UBR3, PLA2G6, DKFZP434A062,
NADSYN1, PTPRE, SMIM13, GON7, SLC5A8, ENAH, CHAC1

Low expression (122):
- TIMCC (TIM double twin CX3C motif chaperone)
- DHRS7 (dehydrogenase/reductase 7)
- TSPAN6 (tetraspanin 6)
- PLSCR1 (phospholipid scramblase 1)
- APOM (apolipoprotein M)
- ZNF217 (zinc finger protein 217)
- PPP2R5A (protein phosphatase 2 regulatory subunit B'alpha)
- TES (testin LIM domain protein)
- ADGRL2 (adhesion G protein-coupled receptor L2)
- BMPR1B (bone morphogenetic protein receptor type 1B)
- HEXB (hexosaminidase subunit beta)
- PDE9A (phosphodiesterase 9A)
- LDLRAD3 (low density lipoprotein receptor class A domain containing 3)
- SMAD1 (SMAD family member 1)
- CHST14 (carbohydrate sulfotransferase 14)
- IGSF9B (immunoglobulin superfamily member 9B)
- CRNDE (colorectal neoplasia differentially expressed)
- DCBLD2 (discoidin, CUB and LCCL domain containing 2)
- TDP1 (tyrosyl-DNA phosphodiesterase 1)
- TRIB2 (tribbles pseudokinase 2)
- POU3F2 (POU class 3 homeobox 2)
- AXL (AXL receptor tyrosine kinase)
- GPRC5C (G protein-coupled receptor class C group 5 member C)
- ADAMTS9 (ADAM metallopeptidase with thrombospondin type 1 motif 9)
- CCDC69 (coiled-coil domain containing 69)
- NUDT7 (nudix hydrolase 7)
- MEIS1 (Meis homeobox 1)
- JHY (junctional cadherin complex regulator)
- CADM2 (cell adhesion molecule 2)
- ROBO2 (roundabout guidance receptor 2)
- EIF2D (eukaryotic translation initiation factor 2D)
- ATXN1 (ataxin 1)
- GSTO1 (glutathione S-transferase omega 1)
- NINL (ninein like)
- TGIF1 (TGFB induced factor homeobox 1)
- CABCOCO1 (ciliary associated calcium binding coiled-coil 1)
- SPRY1 (sprouty RTK signaling antagonist 1)
- CKAP2L (cytoskeleton associated protein 2L)
- INHBB (inhibin subunit beta B)
- RSAD2 (radical S-adenosyl methionine domain containing 2)
- UNC5B (unc-5 netrin receptor B)
- ST7-AS1 (ST7 antisense RNA 1)
- TMEM44 (transmembrane protein 44)
- FJX1 (four-jointed box kinase 1)
- CA12 (carbonic anhydrase 12)
- SPARCL1 (SPARC like 1)
- TARS3 (threonyl-tRNA synthetase 3)
- REPIN1 (replication initiator 1)
- TBL1X (transducin beta like 1 X-linked)
- WIPI1 (WD repeat domain, phosphoinositide interacting 1)
- RGMA (repulsive guidance molecule BMP co-receptor a)
- NFE2L2 (NFE2 like bZIP transcription factor 2)
- PTTG1IP (PTTG1 interacting protein)
- SLC20A1 (solute carrier family 20 member 1)
- SOX8 (SRY-box transcription factor 8)
- NOSTRIN (nitric oxide synthase trafficking)
- NALCN (sodium leak channel, non-selective)
- H2AC19 (H2A clustered histone 19)
- ITSN2 (intersectin 2)
- ANXA2 (annexin A2)
- AMT (aminomethyltransferase)
- KIFBP (kinesin family binding protein)
- RAB34 (RAB34, member RAS oncogene family)
- CFAP96 (cilia and flagella associated protein 96)
- TAT (tyrosine aminotransferase)
- DECR1 (2,4-dienoyl-CoA reductase 1)
- NMT2 (N-myristoyltransferase 2)
- DUSP16 (dual specificity phosphatase 16)
- EGFLAM (EGF like, fibronectin type III and laminin G domains)
- DHRSX (dehydrogenase/reductase X-linked)
- GUCY2GP (guanylate cyclase 2G, pseudogene)
- INPPL1 (inositol polyphosphate phosphatase like 1)
- SLC44A3 (solute carrier family 44 member 3)
- LRP4 (LDL receptor related protein 4)
- MLC1 (modulator of VRAC current 1)
- PDPN (podoplanin)
- ACTL8 (actin like 8)
- FZD3 (frizzled class receptor 3)
- BST2 (bone marrow stromal cell antigen 2)
- ARNT (aryl hydrocarbon receptor nuclear translocator)
- PDK4 (pyruvate dehydrogenase kinase 4)
- ANXA2P3 (annexin A2 pseudogene 3)
- MERTK (MER proto-oncogene, tyrosine kinase)
- PDLIM1 (PDZ and LIM domain 1)
- SPSB1 (splA/ryanodine receptor domain and SOCS box containing 1)
- PDLIM5 (PDZ and LIM domain 5)
- TYW1B (tRNA-yW synthesizing protein 1 homolog B)
- USP13 (ubiquitin specific peptidase 13)
- PGAP6 (post-GPI attachment to proteins 6)
- LDLRAD4 (low density lipoprotein receptor class A domain containing 4)
- DNASE1L1 (deoxyribonuclease 1 like 1)
- RNF135 (ring finger protein 135)
- PDE6B (phosphodiesterase 6B)
- ITPRIPL2 (ITPRIP like 2)
- WLS (Wnt ligand secretion mediator)
- HMGB3P24 (high mobility group box 3 pseudogene 24)
- COL9A3 (collagen type IX alpha 3 chain)
- ACVR2B (activin A receptor type 2B)
- IL6R (interleukin 6 receptor)
- EEIG1 (estrogen-induced osteoclastogenesis regulator 1)
- GUCD1 (guanylyl cyclase domain containing 1)
- TMEM91 (transmembrane protein 91)
- RNF38 (ring finger protein 38)
- MTAP (methylthioadenosine phosphorylase)
- MID2 (midline 2)
- SLC7A11 (solute carrier family 7 member 11)
- PRDM16 (PR/SET domain 16)
- SLC29A3 (solute carrier family 29 member 3)
- ACSS1 (acyl-CoA synthetase short chain family member 1)
- RNF130 (ring finger protein 130)
- RBKS (ribokinase)
- OR14C36 (olfactory receptor family 14 subfamily C member 36)
- MINDY2 (MINDY lysine 48 deubiquitinase 2)
- ADCY7 (adenylate cyclase 7)
- PMP22 (peripheral myelin protein 22)
- FHDC1 (FH2 domain containing 1)
- L3HYPDH (trans-L-3-hydroxyproline dehydratase)
- PLA2G7 (phospholipase A2 group VII)
- PDGFD (platelet derived growth factor D)
- PGPEP1 (pyroglutamyl-peptidase I)
- STK10 (serine/threonine kinase 10)
- SGSH (N-sulfoglucosamine sulfohydrolase)
